Term: hereditary sensory and autonomic neuropathy type 1A
Species: Homo sapiens
Database: DISEASES (Jensen lab), knowledge channel; confidence from 1 to 5
Description: A hereditary sensory and autonomic neuropathy type 1 characterized by onset of sensorimotor axonal neuropathy in the first or second decades of life that has material basis in heterozygous mutation in the SPTLC1 gene on chromosome 9q22.
Identifier: DOID:0070152
Synonyms: hereditary sensory and autonomic neuropathy, type IA; hereditary sensory and autonomic neuropathy type IA, severe; hereditary sensory and autonomic neuropathy type I, severe; hereditary sensory neuropathy type 1A; hereditary sensory neuropathy type IA; hereditary sensory radicular neuropathy, autosomal dominant, type 1A
Parent terms: is a hereditary sensory and autonomic neuropathy type 1

Genes annotated directly (1):
- SPTLC1 (serine palmitoyltransferase long chain base subunit 1): confidence 5, MedlinePlus
